aspergillosis
Mus musculus, Alliance of Genome Resources disease annotations

An opportunistic mycosis that involves a spectrum of diseases of humans and animals caused by members of the genus Aspergillus infecting lungs, brain, kidney, heart, bone, eyes, sinuses, skin and gastrointestinal tract. It is a serious illnesses in people with a weakened immune system.

Identifier: DOID:13564
Synonyms: aspergilloses; infection due to Aspergillus
Parent terms: is a allergic disease; is a opportunistic mycosis; is a Fungal Lung Diseases; is a Hyalohyphomycosis
Child terms with annotated genes: invasive aspergillosis (34)
Evidence codes: IEA electronic annotation

Associated genes (15):
- Ager (advanced glycosylation end product-specific receptor): implicated via orthology, IEA based on AGER (Hsa)
- Clec1a (C-type lectin domain family 1, member a): implicated via orthology, IEA based on CLEC1A (Hsa)
- Il15 (interleukin 15): implicated via orthology, IEA based on IL15 (Hsa)
- S100b (S100 protein, beta polypeptide, neural): implicated via orthology, IEA based on S100B (Hsa)
- Cd209d (CD209d antigen): implicated via orthology, IEA based on CD209 (Hsa)
- Cd209c (CD209c antigen): implicated via orthology, IEA based on CD209 (Hsa)
- Cd209a (CD209a antigen): implicated via orthology, IEA based on CD209 (Hsa)
- Clec7a (C-type lectin domain family 7, member a): implicated via orthology, IEA based on CLEC7A (Hsa)
- Tlr6 (toll-like receptor 6): implicated via orthology, IEA based on TLR6 (Hsa)
- Cd209b (CD209b antigen): implicated via orthology, IEA based on CD209 (Hsa)
- Crp (C-reactive protein, pentraxin-related): marker via orthology, IEA based on CRP (Hsa)
- Cd209e (CD209e antigen): implicated via orthology, IEA based on CD209 (Hsa)
- Ptgdr2 (prostaglandin D2 receptor 2): marker via orthology, IEA based on Ptgdr2 (Rno)
- Tlr1 (toll-like receptor 1): implicated via orthology, IEA based on TLR1 (Hsa)
- Chit1 (chitinase 1): implicated via orthology, IEA based on CHIT1 (Hsa)

Further genes annotated to more specific terms (28):
- Cyp2c37 (cytochrome P450, family 2. subfamily c, polypeptide 37)
- Itih4 (inter alpha-trypsin inhibitor, heavy chain 4)
- Fgf2 (fibroblast growth factor 2)
- Dennd1b (DENN domain containing 1B)
- Cyp2c50 (cytochrome P450, family 2, subfamily c, polypeptide 50)
- Cyp2c29 (cytochrome P450, family 2, subfamily c, polypeptide 29)
- Lbp (lipopolysaccharide binding protein)
- Il1b (interleukin 1 beta)
- Ighe (Immunoglobulin heavy constant epsilon)
- Il1a (interleukin 1 alpha)
- Tlr9 (toll-like receptor 9)
- Cxcr3 (C-X-C motif chemokine receptor 3)
- Mbl2 (mannose-binding lectin (protein C) 2)
- H2-Eb2 (histocompatibility 2, class II antigen E beta2)
- Bpi (bactericidal permeablility increasing protein)
- Cftr (CF transmembrane conductance regulator)
- Ccl2 (C-C motif chemokine ligand 2)
- Vegfa (vascular endothelial growth factor A)
- Plat (plasminogen activator, tissue)
- Chia1 (chitinase, acidic 1)
- H2-Ab1 (histocompatibility 2, class II antigen A, beta 1)
- Tlr4 (toll-like receptor 4)
- Ptx3 (pentraxin related gene)
- Tnfrsf1a (tumor necrosis factor receptor superfamily, member 1a)
- Cyp2c38 (cytochrome P450, family 2, subfamily c, polypeptide 38)
- Cyp2c39 (cytochrome P450, family 2, subfamily c, polypeptide 39)
- H2-Eb1 (histocompatibility 2, class II antigen E beta)
- Ccl17 (C-C motif chemokine ligand 17)
